# phenylalanine-tRNA ligase complex

Organism: Aspergillus nidulans FGSC A4
Source: Gene Ontology annotations
Aspect: cellular component
Evidence codes: IBA biological aspect of ancestor; IEA electronic annotation

An enzyme complex that catalyzes the ligation of phenylalanine to tRNA(Phe), forming L-phenylalanyl-tRNA(Phe).

Genes annotated directly (2):
- ANIA_03824 (phenylalanine--tRNA ligase subunit alpha): part of, IBA; IEA
- ANIA_04086 (phenylalanine--tRNA ligase subunit beta): part of, IBA

Identifier: GO:0009328
Parent terms: is a catalytic complex; part of cytoplasm
